# lung cell line

Organism: Homo sapiens
Source: Harmonizome dataset TISSUES Text-mining Tissue Protein Expression Evidence Scores
Set type: tissue
Association: protein-tissue associations from automated text-mining of biomedical literature
Measurement: association by text-mining

Genes (1643):
PCSK9, TP53, EGFR, ATP2C1, CASP3, AKT1, BAX, CFTR, MUC5B, ANXA5, CXCL8, HRAS, H2AX, BIRC5, CDH1, NRAS, CDKN1A, HBE1, TNF, KRAS, PARP1, IL1B, CASP9, TGFB1, JUN,
CCND1, HPRT1, CASP8, PTGS2, TOP1, MMP2, FN1, NFKBIA, MMP9, TNFSF10, MET, BCL2L1, CDK4, CDKN2A, CAT, CDK2, ATM, CCNB1, ICAM1, DUS2, MTOR, STAT3, HDAC9, SOD2, ERCC1,
ERBB2, TERT, HSP90AA1, ABCC3, XIAP, MDM2, FHIT, PRKDC, PLAU, CYP1A1, SRC, PTEN, CHEK1, MAPK8, TYMS, HIF1A, BCL2, ABCB1, CSF2, VEGFA, CDC25C, HSPA4, CDK1, IL6, RASSF1,
CDK6, MAPK3, ERBB3, HNRNPA2B1, EML4, ELANE, PCSK7, DNMT3B, HMOX1, DDIT3, NR3C1, GADD45A, MYCL, IGF1R, EIF2AK3, SMAD2, DECR1, ABCG2, MVP, MCRIP2, NQO1, GRP, ZEB1, RBM5, MYC,
KNG1, NDUFC2, BCL2L11, DNMT1, KAT5, GPX1, CYP1B1, IRF3, IFNA1, PLAAT4, STK11, STAT1, PCNA, BECN1, ALK, PTGES, ABCC1, PPARG, SRSF1, DNTT, RIGI, CAV1, PLK1, NFE2L2, GPX4,
GPX5, ALDH1A1, AREG, GLB1, PRDX1, RB1, SLC35A2, RAD51, H3-7, RRM1, HGF, GSTP1, DEFB4A, H3-3B, H3-3A, UGT1A3, SFTPC, POLD4, UGT1A10, CCL2, RELA, ATG5, DHFR, CD44, TJP1,
MAP2K1, SEZ6L, GSTA1, DNAH8, PLG, RPS6KB1, FASLG, TNFRSF1A, IGF1, OGG1, KEAP1, ALDH1L1, UGT1A5, GSTA3, UGT1A9, GSTA4, PROM1, IL1A, ALB, GSTA2, CXCL10, MAPK14, TNFRSF10B, FGF2, UGT1A8,
FOS, AIFM1, SMAD3, PTHLH, UGT1A7, CXCL5, XPA, DCK, UGT1A4, UGT1A1, CRYZ, CDC25A, CLCA1, PLA2G4A, HSF1, NKX2-1, ADAM17, DIABLO, MMP7, GSR, MMP1, MX1, ADPGK, SCGB1A1, CALU,
RARB, TUSC1, MIR21, TXN, MUC1, CDH2, TIMP2, CYP1A2, IFNL1, CREB1, BIRC7, RASSF8, SARS1, AXL, SKP2, MAP4, TIMP1, TGFBR2, KRT8, CCL5, SMAD4, FBXO17, RAC1, CASP7, BIRC3,
TLR3, CTNND1, ADH5, HDAC1, ANXA1, PPIG, CCND3, TF, ZHX2, CIMIP1, BDKRB1, SIRT1, CADM1, JAK2, BIRC2, MTA1, RAC3, TLR4, KDR, CDKN1B, TSPO, F2RL1, CD46, ALDH3A1, PRDX5,
GAPDH, MAPK9, PIK3CA, ATXN3L, PROS2P, SP1, ANXA2, CCN2, APAF1, SEBOX, SULT1A1, CAMP, IFNB1, ANKRD18A, MSANTD3, SNX1, IGFBP3, TGFB2, SMAD7, H4C3, H4C2, H4C1, H4C6, H4C5, H4C4,
H4C12, H4C11, H4C9, H4C8, H4C15, H4C14, H4C13, H4C16, PDE4A, IL32, TUBA1A, VEGFC, UNG, EIF4EBP1, HNRNPC, NEMF, MUC2, SECISBP2L, NOS2, SFTPA1, PLK3, HNRNPDL, IKBKB, PDCD4, IRF1,
F2, FADD, ABI3BP, TXNRD1, EGR1, IL24, GSTM2, TYRO3, ASB8, GADD45B, NMBR, XRCC5, SLPI, ERCC2, ATR, PXN, AHR, HDGFL3, E2F4, RALBP1, LAYN, CTSB, FLT1, INS, PRMT5,
EIF4E, STAT6, GSS, SFTPB, CYP2E1, POLD3, XRCC6, TUBA1B, JAK1, LOX, MGMT, XPC, PTPN11, IL4, CHRNA4, BRS3, AQP5, HNF4A, TGM2, TOP2B, SCNN1A, TWIST1, OCLN, XRCC2, RARS1,
ITGA2, MIR98, CCL11, CALM2, MAP2, HPGD, NFYA, MYO18B, COL18A1, IGSF3, PTPA, TLR2, TLCD3A, DDX19A, E2F3, ERCC4, B3GAT2, SSTR2, EZH2, TOP3A, NKX2-8, CALM3, PTPRD, CALM1, CT83,
RPS6KA1, ACTG1, RUNX3, XRCC1, EPHA2, FOSL1, USP47, SMARCA4, STAT2, ELAVL1, CYP2F1, ACE2, RRM2, SIPA1L2, ITPRIPL2, WNT7A, PNMA1, CALCA, ESR1, GSK3B, RGS11, RPSA, IRS1, ACTB, DDB2,
WWOX, HOXD3, HBEGF, KIF5B, NR1I2, PLA2G1B, HTR1E, IGHV3-30, LRP1B, TOP2A, NFU1, HLA-B, HIPK4, RIOX2, ATF3, CASP2, ROMO1, CSNK2A1, RHOB, SKA2, FOXM1, JUND, CLDN7, ODC1, KCNN4,
VCAM1, AXIN1, RALA, TGFBR1, DUOX1, FTH1, WNT2, WIF1, HK2, TGM1, CLDN1, RACK1, TNFRSF10A, LAMP1, MIR17, PPIA, DRAM1, NDRG1, CTSL, EIF5A, ISG20, RAB5A, TXNL1, PTGS1, MMP10,
ITGA3, PPM1D, FTL, DUSP6, HDAC6, KHDC4, E2F1, CCNE1, CXCL1, MIRLET7C, TIMMDC1, PTPN12, KLF6, CASP4, CCR3, BRCA1, REL, SERPINE1, CCDC6, RET, BMI1, XBP1, CCL13, PLK2, EZR,
KRT19, DUSP1, HIC1, RECK, GJA1, EPHX1, ZFC3H1, ERN1, MCRS1, MSRA, PRDX6, MAPT, TP53I3, DNMT3A, EIF3F, PTGER4, SLC29A1, SLC28A1, FEN1, TLR5, ERBB4, TRIM28, CFLAR, NMB, MUC4,
GSN, ABCA3, FZD9, CD63, ETS1, B3GNT7, NEIL2, HMGB1, INTS7, MRPS7, PLAT, PPP2R1B, MYD88, AURKB, IRS2, MTMR11, ACKR5, RHAG, TFPI2, PKM, SOX2, ING4, HPSE, DEPDC1B, USP25,
CTNNB1, TUSC2, HSPA8, CD59, AKT2, PEBP4, CD82, IL22RA1, TIMP3, NHERF1, MNT, MCM8, PRMT1, COL1A2, HMGB3, SNAI1, IFNL2, PARG, ELAC1, TERF1, IL2, CEACAM6, ING1, MED12L, CCNL2,
NPRL2, CHRNA5, AIMP2, FBXW5, NANOG, PPP2R2A, G6PD, TYMP, CTDSPL, NFYB, EPCAM, CDC25B, SOCS3, MAP1LC3B, DNAI7, PIGR, SLC35B1, JOSD1, ZNF875, CACNA2D2, MAPKAPK2, HDAC2, S100A2, CXCL12, CYP2B6,
SPHK1, BDKRB2, DENND4A, ITGAV, DAB2, GRHL2, ITGB1, IRF7, CD55, TM4SF20, ID1, TMPRSS4, PALM3, DLC1, SKP1, SAT1, AKR1C1, ERCC5, PPP1CA, MIR210, RBL2, CARD17P, SLC29A2, KIR3DL1, DYNLRB1,
SULF2, TRIB2, MT1X, ABCC4, ACO2, ZEB2, CDA, PHF13, CD9, HNRNPK, CYP3A4, IARS1, HADHA, TFRC, NOTCH1, RARG, GINS3, FUT8, CCL26, SPP1, PSEN2, UBB, WEE1, FGFR2, NUCLEOLIN,
ALPG, ALPL, CXADR, MACROH2A1, ALPP, FGF1, BRD4, CYP2S1, ISG15, SLC4A2, IFIT1, CTSD, ADK, CLU, TCTA, MYO19, LGALS1, DESI2, C19orf48P, FPR2, NOTCH3, ID3, FGFR1, CXCR1, PRKN,
MSH2, KRR1, MME, SFRP1, P2RY6, POR, LGALS3, TFAP2A, PTPRG, DKK3, IGHV4-39, ITGB4, AURKA, IFIT2, SESN2, OSM, MGST1, CD40LG, XRCC4, SFN, GUCY2C, CTCF, TMEM53, CENPE, PRDM5,
NPR1, CCNY, SRSF2, HNRNPA0, GRPR, ENO1, BUB1, PCBP4, UBC, BSG, NFKBIB, IGFBP2, MAX, PPP6C, RASSF5, PPP5C, GORASP1, VRK2, SLC17A9, HES3, DAPK1, RPS27A, HNRNPA3, TDP1, MINDY3,
S100A4, ALOX5, TMEM88, UGT1A6, ARMC8, PPP3CC, IL13, PARP2, PPP1R13L, BAP1, CCL20, BUB1B, PPP2CB, BMP2, TOPBP1, RNF111, ABCC5, MIR192, DCTD, SERPIND1, LRRC24, MKI67, H2AC14, H2AC7, H2AC12,
AK6, H2AJ, IGFBP7, PIAS3, CD40, GSAP, MACROH2A2, TM4SF1, ABCA1, CAVIN1, H2AC17, CREBBP, PTPN13, H2AB1, H2AB2, NEDD9, H2AZ2, PPEF1, RPS10, PDGFB, H2AC11, HLA-A, TMPRSS11D, TOB1, ABCC10,
RBM27, SFTPA2, TBC1D8, CD80, CDK7, PPP1CB, NOTCH4, SFTPD, HPCAL4, H2AC8, H2AC4, MAP2K3, VCL, AKR1B1, MARCKS, SNRPB, GGT1, PLA2G2A, PPP2CA, KCNQ1, CDC42, SLC25A21, SLIT2, NFATC2IP, MBTPS1,
CTSS, PPP3CB, TOMM7, PCBP1, LSM3, FGF7, CSN1S1, USP30, RNASEH2A, MMP3, ASCL1, SLC5A5, TNS1, ILK, GRB2, EREG, SUMF2, KRT18, CDKN2B, BHLHE23, ANXA4, NPS, HMGCR, MRPL37, BCKDHB,
CXCR2, ECE1, BBC3, TK1, CHRM3, PPP1CC, ESYT1, MCL1, GABPB1, PSMB6, EML1, LTF, OPRM1, RNASEL, MIR203A, SEMA3F, ALOX15, MAGOH, HSP90B1, TAGLN2, MED23, ATG7, CRK, RBM8A, BABAM2,
ITGA11, MIR186, CCL3, EDN1, PPP3CA, EIF3A, NKRF, CALR, HDGF, AKR1B10, SULF1, IVL, FAM133A, IL20RA, ASB12, SAMD14, FPGS, KDM1A, S100A6, HPGDS, EIF5A2, LGALS7, STMN1, ELAPOR1, RNASE3,
MAGOHB, CAD, MCM4, SST, CDCP1, EPAS1, RPS15A, ARID1A, MTAP, METAP1D, BUB3, HS3ST3A1, RBM6, SHPRH, ENO2, ESR2, TGFB3, DKK1, HPD, MDC1, PGF, CIP2A, F3, LGALS3BP, ALDH1L2,
CXCL2, NTS, PLD2, BTG2, DACT2, EP300, JUNB, CEBPD, SQSTM1, IFNA2, PPP4C, ASAP3, BRCA2, CD81, GGCT, DDIAS, MT1G, PHLPP2, ITGA5, SFXN3, SULT1A4, RCVRN, TUBG2, GDF15, BATF2,
CCNE2, TNC, RPS6, IRAK2, SLC2A1, FBXW7, MED19, ADIRF, FUT3, PRR13, MIR31, PRMT6, TSLP, AKR1A1, CDK20, EFNA1, HYAL2, SAMD3, PKLR, SHISA2, RXRA, CCPG1, RARA, MMP14, EDAR,
IL22, PSMD2, SEMA3B, PTGR2, CAPN7, ARIH1, ADARB1, MSN, CSRNP1, HMGA2, STK3, CHGA, CERS5, CAPN8, UGT2B4, CA9, LATS2, COMMD1, CRKL, ZNF224, RAD50, SDHAF2, SLC71A2, MIR93, FZD8,
SMARCA2, CD86, SMG1, GPC5, KDSR, PLA2G10, TNFSF12, VPS26B, LCN2, WT1, PARP3, C3, IREB2, CD4, PCCA, DHDH, SPINK6, CDCA7L, DNAJC5, MAVS, BAZ1A, FOXA2, SLC17A5, ENDOG, DDX19B,
DDIT4, CT47A9, TOMM5, MIR197, CASP5, MRE11, SELENOS, HSPA2, ARNT, BAG1, CCNH, LPO, ARSB, ELMOD2, SPINT1, RAC2, CXCL11, SLC39A8, ABHD14A, CA4, ZMYND10, MAP2K4, MIR145, SOD3, SLC35B3,
MPP3, NCOA4, IL22RA2, ROS1, CASS4, ATF6, DDB1, MIR183, STIP1, CDC6, GADD45G, TPM1, FECH, HADHB, ACO1, ACTN4, CFL1, LDLR, ABCE1, CD24, GGT2P, NFE2L3, ATF4, SDC1, KDM6A,
CCR7, AGER, KDM5B, PDE5A, PDS5B, IL15, DUT, SPRY1, AKR1C2, PSMC6, VDR, PTRH2, SMUG1, CLDN11, TMEM135, PI3, SNAI2, COL4A2, GUCY1B2, IGDCC4, PHKG1, MTDH, GUCY1A2, IL17RC, KREMEN1,
GTF2H2, TNFRSF10D, KCNE3, CCNA1, SEMA4B, NRP1, CLCA4, SMAD6, UBA7, USF2, CXCR3, TRO, KRTAP1-3, CCL24, CHRNB4, COL1A1, LEF1, TCF3, HBA2, STK26, ATP23, SELE, SVIL, SLC28A2, TSG101,
CHD5, IL9, DUSP5, SOX4, FGG, CHD6, ALDH1A3, TMEM100, RNASEH1, KRTAP1-1, PTAFR, ZNF3, CENPF, CXCL6, SRI, RPTOR, SF1, VTCN1, DNAJC1, XAF1, AKAP12, CXCL3, DNAJB1, SERPINB1, KRT75,
PDIA3, CAPN12, FGA, SLC34A2, CHFR, PGK1, BUD23, BAD, ANG, RTN3, HBA1, DNM2, CYP4F2, EEF1A2, KLF10, RAD51C, NKD1, IL12RB2, PPIE, RASSF7, HINT1, TNKS, PDCL, LYZ, TCF21,
VPS26A, TNFSF13, CAMKK2, PSME3, RNF146, C1R, SLC25A16, GZMA, E2F5, GART, ARHGDIA, PAK1, IFNAR1, PPARA, FAU, CLCA2, GPRC5A, TFG, TEP1, PPP2R5B, MMP12, DCN, MRM2, ITGB3, UBR5,
RAP2A, BNIP3, PRKD1, UHRF1, TAC1, GPX7, OVCA2, DICER1, PAX9, PTS, ARID2, MCM3, LYN, RPL19, RNF144B, ATP11C, ZNF580, TMPRSS2, MPHOSPH9, TSPYL5, TM4SF4, IL3, TSPYL4, SEPHS1, UQCRFS1,
GSTM4, GPBAR1, COPS5, DNASE1, SIGIRR, FTSJ3, HYAL3, RBMS1, PCSK4, TIMM8B, U2AF2, WDR45, PRKAA2, HSPBP1, MRGPRX2, PPP1R13B, GABBR2, TRPC7, ANTXR1, OCA2, ALDOA, CYP11B2, EIF4H, CBR1, FOXJ3,
DKK4, GLRA2, SCGB3A1, GSTM3, PRDM2, POLQ, NOX5, XCL1, LGALS8, DEFB103A, KDM5A, WNT3A, ALKBH2, TRADD, VDAC2, ARPC5, EIF4B, ILKAP, KIN, PCSK1, ROBO4, DEFB103B, SLC35F2, PDE12, SORBS2,
AKR7A2, KLF12, SLC13A3, DNAJC28, TRPA1, S100A11, SNW1, NME1, GATA5, SCNN1G, DIXDC1, KNTC1, LAP3, CERS2, YY1, POMC, GCG, TDP2, MGAT4C, CYP11B1, IFNA6, ADCY2, FAM3C, DLGAP4, GPX6,
PDSS2, GPX8, SPP2, TBC1D10A, KCTD10, TRIM15, ST13, FBXO45, GGT5, ARIH2, MEOX2, CR1, SLC26A4, CMC2, INHBA, HDAC8, SNRNP200, ZBP1, ITIH3, ARHGAP10, GLYCTK, ZNF160, FCN2, NGLY1, FOXP1,
DCLK3, GATA6, MYCN, CBR3, GPX3, GUCY2F, GPR162, ACER2, ESF1, PYY, CAP1, FUCA1, IL4I1, ACP3, LPAR3, FUT6, LAG3, SLC44A1, THY1, USP3, TRAT1, MIR190A, RIPK1, AMBP, ACTR1B,
MAP2K6, XCR1, RYK, EEF2, ELN, PTBP1, ABCC2, TMSB15A, HS3ST2, B4GALT6, ZNF222, MUC7, SIGLEC10, EFEMP1, GUCY1A1, FDXR, IFNLR1, IL17RE, CASP10, RCHY1, MDM4, GPR119, APC, NPL, GLP1R,
BLMH, CAPRIN2, HERPUD1, CSF1R, SP100, FAF1, GUCY1B1, FUCA2, ATG12, NOS3, GGT6, BTG1, MUC12, CHIC2, CLIC1, GGTLC1, THOC1, LTBP1, BAG3, TUBG1, CSF1, DLG2, RRM2B, TRIM33, BCAS2,
GGT7, AKAP13, DOCK11, FZD2, ADCY10, BCL2L2, DPP4, GPX2, RAB3IL1, KRT13, GABRE, IL18R1, DYRK2, NUPR1, PALS2, EPRS1, MALT1, CEBPG, ETV4, DIRAS3, CCAR1, JAML, KCNK1, DHPS, LPA,
CASP6, IGLV5-48, ALDH1B1, SCP2, SKIL, PDIA4, HDAC4, MMUT, AHSA1, REN, CNTN2, F2RL3, CCL17, AGR2, FUT4, BEST4, RANBP10, SCRN1, ACVR1B, ADGRL2, COL3A1, NOX4, NAPSA, LARS1, ITPRID2,
GHRL, MT2A, ADAM10, GIP, MX2, KRT4, DERL1, CCDC112, TTC3, ADAM33, TENM2, GALNT6, DSG2, PAX5, KLF5, SAMHD1, SLC26A9, CX3CL1, SLC36A1, FUT5, IGF2, KIR2DL4, ALKBH3, NUMBL, CALCR,
SHISA3, PTPN1, ZNF148, CTLA4, RPL39L, CLDN4, DPYD, TBXAS1, IL31, RAD9A, GOPC, IFNA7, TUBD1, PBX2, MND1, VCP, COTL1, FKBP8, HDAC3, DDN, DDX21, ADGRG1, CH25H, LCMT1, CNTROB,
SLC7A2, RND3, PMEPA1, CREBZF, PLP2, NINJ1, PLCB4, LYPLA1, ADGRL1, SLC22A3, MIXL1, ALDH1A2, KCNK5, SLC22A2, RPL39, ICAM4, BRD2, CLSPN, DSP, TM4SF5, MAD1L1, ST7, MIR26B, CDAN1, IFI6,
MIR100, MYH14, SSBP2, SLC25A23, IFIT5, SKA1, RNF6, UHRF2, GPR65, SULT1C2, LIMK1, TGFBR3, ELF4, CBS, SLC6A14, NRXN1, FDX1, DNAI2, TUBB4B, MAP3K14, XRN1, PEBP1, CCL7, MSLN, CPSF4,
BCAR1, C19orf33, CD93, CENPW, CDSN, NSMAF, NIPSNAP1, SLC6A1, SH2B1, ANKK1, SULT1A3, PPY, HACL2, RPS27, REST, OLFML3, AGPAT1, GRHPR, CYP2D6, EIF4A1, AQP4, CERK, NTPCR, CD48, LEMD1,
TFPI, UTP20, STYK1, WASF2, FOLH1, CXCL9, ANLN, TLE5, FCN1, SCN3A, DCAF1, PTH, DCP1A, NECTIN1, GPR32, KMT5B, CSPP1, CDKN2D, SYCP3, VSIG4, PCSK6, HDAC5, HMGN5, CYSLTR2, HPS1,
CPA2, AFDN, SLC22A1, BTF3, SRRM2, APOL2, MKRN1, IFNA10, MTA3, FSCN1, MYO5A, TP53BP2, SERTAD1, CST5, IQCB1, ATF1, CDK10, RBP2, PRDM16, ARL3, FLT3, ACP2, UGT2B11, DNASE1L3, GOLGA2,
GSDME, IL4R, HLA-E, TRAF6, PDCD5, USP33, RPN2, TIMELESS, ATP5PO, MSRB2, RNASE1, RPL34, NECTIN4, SERPINB5, CYP2C18, PRIMA1, PTGDR2, EP400, GLP2R, IL17RA, S100A7, RPL23, CTR9, ABCC13, P2RX7,
POMP, GPAT3, LIMD1, PPP2R3A, CLDN14, UBR2, CIDEB, ALDH2, SCN8A, WIPI1, PFDN4, MAPRE1, CMA1, UGT2B10, DSG3, HSD17B1, FBXO43, SLC7A7, PARK7, BMX, CCNG2, SSNA1, NDUFS1, KIFC1, DRD5,
PDCD6IP, ATIC, ITGA1, BEST2, UGT2B15, ESM1, KCNJ12, SOCS2, GRIN3B, SLC7A6, CFH, HOXA5, IFNA8, CYP2D7, NDC1, UBE4A, CPB2, CYP26A1
